microRNA set: PHF3
Species: Homo sapiens
Database: miEAA, NPInter mature

microRNAs (69):
- hsa-miR-101-3p
- hsa-miR-125b-2-3p
- hsa-miR-4287
- hsa-miR-1262
- hsa-miR-1323
- hsa-miR-545-3p
- hsa-miR-651-5p
- hsa-miR-2115-3p
- hsa-miR-630
- hsa-miR-381-3p
- hsa-miR-4272
- hsa-miR-548o-3p
- hsa-miR-616-3p
- hsa-miR-570-3p
- hsa-miR-548p
- hsa-miR-3145-3p
- hsa-miR-15b-3p
- hsa-miR-600
- hsa-miR-3156-5p
- hsa-miR-1297
- hsa-miR-373-3p
- hsa-miR-146b-3p
- hsa-miR-139-3p
- hsa-miR-125a-3p
- hsa-miR-146a-3p
- hsa-miR-144-3p
- hsa-miR-487a-3p
- hsa-miR-3143
- hsa-miR-1279
- hsa-miR-623
- hsa-miR-1185-5p
- hsa-miR-670-3p
- hsa-miR-26b-3p
- hsa-miR-100-3p
- hsa-miR-27b-3p
- hsa-miR-188-3p
- hsa-miR-559
- hsa-miR-548l
- hsa-miR-3163
- hsa-miR-26a-2-3p
- hsa-miR-374a-3p
- hsa-miR-16-1-3p
- hsa-miR-539-5p
- hsa-miR-541-3p
- hsa-miR-561-3p
- hsa-miR-582-3p
- hsa-miR-551b-3p
- hsa-miR-944
- hsa-miR-195-3p
- hsa-miR-4465
- hsa-miR-16-2-3p
- hsa-miR-590-3p
- hsa-miR-335-3p
- hsa-miR-580-3p
- hsa-miR-6866-3p
- hsa-miR-889-3p
- hsa-miR-938
- hsa-miR-302a-3p
- hsa-miR-32-3p
- hsa-miR-300
- hsa-miR-204-5p
- hsa-miR-498-5p
- hsa-miR-211-5p
- hsa-miR-1276
- hsa-miR-501-3p
- hsa-miR-154-3p
- hsa-miR-496
- hsa-miR-513b-5p
- hsa-miR-96-3p
